# shelterin complex

Organism: Homo sapiens
Source: Harmonizome dataset GO Cellular Component Annotations 2025
Set type: cellular component
Association: gene-cellular component associations from curated gene annotations
Measurement: association by literature curation

Genes (7):
TINF2, TERF2IP, TERF1, TERF2, ACD, TERB1, POT1

Link: http://amigo.geneontology.org/amigo/term/GO:0070187
